FLAD1 (Homo sapiens): relations recorded in curated interaction databases

FLAD1 interacts with AARS2 (BioGRID) [PMID 34079125]; ACAD9 (BioGRID) [PMID 32877691]; ANKRD39 (BioGRID) [PMID 33961781]; ANXA7 (IntAct/BioGRID) [PMID 21900206]; APEX1 (BioGRID) [PMID 28986522]; APTX (IntAct/BioGRID) [PMID 32296183]; AUH (BioGRID) [PMID 32877691]; BCAR1 (BioGRID) [PMID 33001583]; BICD2 (BioGRID) [PMID 33961781]; BNIP5 (BioGRID) [PMID 33961781]; C1QBP (BioGRID) [PMID 32877691]; CCL18 (BioGRID) [PMID 33961781]; CCNF (BioGRID) [PMID 36114006]; CDC25C (BioGRID) [PMID 28675297]; CDKN1A (IntAct/BioGRID) [PMID 21900206, 21988832]; CELA2A (BioGRID) [PMID 33961781]; CFTR (IntAct) [PMID 36012204]; CLPP (BioGRID) [PMID 32628020]; CLVS2 (IntAct/BioGRID) [PMID 32296183]; COPS3 (IntAct/BioGRID) [PMID 32296183]; COX8A (BioGRID) [PMID 34079125]; CRABP2 (IntAct/BioGRID) [PMID 32296183]; CS (BioGRID) [PMID 34079125]; CUL3 (BioGRID) [PMID 35563538]; DNM2 (IntAct/BioGRID) [PMID 32296183].
FLAD1 interacts with DUS1L (BioGRID) [PMID 33961781]; DUSP14 (BioGRID) [PMID 28675297]; DUSP9 (BioGRID) [PMID 28675297]; EYA4 (BioGRID) [PMID 28675297]; FOXD3 (BioGRID) [PMID 33961781]; FSCN3 (IntAct/BioGRID) [PMID 28514442, 33961781]; FXR1 (IntAct/BioGRID) [PMID 21653829]; GATD3 (BioGRID) [PMID 32877691]; GEMIN4 (BioGRID) [PMID 21988832]; GFM1 (BioGRID) [PMID 32877691]; GOLGA6L2 (BioGRID) [PMID 33961781]; GRB7 (IntAct/BioGRID) [PMID 21900206]; HINT2 (BioGRID) [PMID 32877691]; HSCB (IntAct/BioGRID) [PMID 28380382]; HSPD1 (IntAct/BioGRID) [PMID 29568061]; IMMP1L (IntAct/BioGRID) [PMID 31617661]; IMMP2L (IntAct/BioGRID) [PMID 31617661]; ISCA1 (BioGRID) [PMID 33961781]; KDM6B (BioGRID) [PMID 30224337]; KLHL14 (IntAct/BioGRID) [PMID 26186194, 28514442, 33961781]; L3MBTL3 (IntAct/BioGRID) [PMID 32296183]; LRRK2 (IntAct) [PMID 31046837]; MCUR1 (BioGRID) [PMID 32877691]; MDH2 (BioGRID) [PMID 32877691]; MDP1 (BioGRID) [PMID 28675297].
FLAD1 interacts with METTL17 (BioGRID) [PMID 32877691]; MGST3 (IntAct) [PMID 29568061]; MOV10 (BioGRID) [PMID 22658674]; MRM1 (BioGRID) [PMID 29568061]; MRPL58 (IntAct/BioGRID) [PMID 20186120]; MRPS26 (BioGRID) [PMID 32877691]; MRRF (BioGRID) [PMID 32877691]; MTIF3 (BioGRID) [PMID 32877691]; MTMR14 (BioGRID) [PMID 28675297]; MTRES1 (BioGRID) [PMID 32877691]; NIF3L1 (IntAct/BioGRID) [PMID 32296183]; NUDT21 (IntAct/BioGRID) [PMID 21900206]; NXF1 (BioGRID) [PMID 22658674]; OTP (BioGRID) [PMID 33961781]; PDE6H (BioGRID) [PMID 33961781]; PDHA1 (BioGRID) [PMID 34079125]; PDK1 (IntAct/BioGRID) [PMID 29568061]; PFAS (BioGRID) [PMID 26344197]; PLEKHA4 (BioGRID) [PMID 31091453]; PLEKHO2 (IntAct/BioGRID) [PMID 26186194, 28514442, 33961781]; PMPCA (BioGRID) [PMID 32877691]; PRKN (BioGRID) [PMID 35256949]; PRTFDC1 (IntAct/BioGRID/HPRD) [PMID 16189514, 31515488, 32296183]; PSG1 (BioGRID) [PMID 26186194]; PSPH (BioGRID) [PMID 26344197].
FLAD1 interacts with PTP4A1 (BioGRID) [PMID 28675297]; PTP4A2 (BioGRID) [PMID 28675297]; PTPN1 (BioGRID) [PMID 27432908]; RB1CC1 (BioGRID) [PMID 34226595]; RCC1 (IntAct/BioGRID) [PMID 21900206]; RECQL4 (BioGRID) [PMID 29229926]; REL (IntAct/BioGRID) [PMID 25416956, 32296183]; RHOG (BioGRID) [PMID 31871319]; RPS27A (BioGRID) [PMID 33961781]; SCGB1C1 (BioGRID) [PMID 33961781]; SDCBP (IntAct/BioGRID) [PMID 25416956, 31515488]; SH3GLB1 (BioGRID) [PMID 26344197]; SIRT4 (IntAct) [PMID 25525879]; SMAD4 (BioGRID) [PMID 31932471]; SMN1 (IntAct/BioGRID) [PMID 21900206]; SMN2 (IntAct/BioGRID) [PMID 21900206]; SORD (BioGRID) [PMID 22939629]; SOX2 (BioGRID) [PMID 34732716]; SPANXN4 (BioGRID) [PMID 33961781]; ST7 (BioGRID) [PMID 33961781]; TAFA3 (IntAct/BioGRID) [PMID 28514442, 33961781]; TBRG4 (BioGRID) [PMID 32877691]; TCF4 (IntAct/BioGRID) [PMID 25416956]; TK1 (IntAct/BioGRID) [PMID 21900206]; TKFC (BioGRID) [PMID 22939629].
FLAD1 interacts with TNRC6B (BioGRID) [PMID 24778252]; TNS2 (BioGRID) [PMID 28675297]; TRAP1 (BioGRID) [PMID 34079125]; TRIM23 (IntAct/BioGRID/HPRD) [PMID 16189514, 31515488, 32296183]; TRIM67 (BioGRID) [PMID 36215168]; TRUB2 (BioGRID) [PMID 32877691]; TSFM (BioGRID) [PMID 32877691]; TUFM (BioGRID) [PMID 32877691]; TULP3 (BioGRID) [PMID 33187986]; UBA52 (BioGRID) [PMID 33961781]; UBAP2 (BioGRID) [PMID 33961781]; UBB (BioGRID) [PMID 33961781]; UBC (BioGRID) [PMID 33961781]; VWA8 (BioGRID) [PMID 32877691]; ZC3H7B (BioGRID) [PMID 35831314]; ZNF689 (BioGRID) [PMID 33961781].